gamma-Glutamyltranspeptidase Deficiency
Homo sapiens, SMPDB, Enrichment Map gene sets

Identifier: SMP0000501

Genes (11):
OPLAH, GGCT, GPX1, GGT6, GCLC, ANPEP, GCLM, CASP7, GSS, GSTO2, GSR
